POU6F1 (POU class 6 homeobox 1)
Homo sapiens, ChEA3 tissue library, circulatory

Content: genes co-expressed with the factor in samples of this tissue

Co-expressed genes (300):
RP11-411B6.6, ZNRF1, NBR2, RPL7P19, EEF1A1P17, NFATC1, HOXA5, TTC21A, AHDC1, TSPYL3, CCDC120, RP11-574K11.31, CES4A, PLA2G4B, RPL5P23, BCAM, MTSS2, PIPOX, TMC7, NEIL1, PTCHD4, SRPK3, RP11-329N22.2, FBRSL1, RPL12P1,
OSBP2, RP11-473P24.2, FTH1P20, LYRM9, KCTD19, TRPV1, EXD3, TSPAN11, GPR173, MLXIP, KDM6B, SLC26A11, RP11-113C12.2, BICRA, NFIC, GIGYF1, CPLX4, CIC, BRD4, SEC31B, LA16C-3G11.7, CDH12, STAP2, ALOX15, SYNGAP1,
EIF4A1P4, UGT2B11, MAGEA10, RARA, P2RY11, MLLT6, BRD3, ULK1, IPO8P1, REC8, PLEKHG2, MAPK8IP3, ARL11, SOX12, ABCD4, CMIP, ZNF358, DNAH17, ZDHHC14, ATF4P4, ZNF764, TMEM198B, FHIP2B, TMEM150C, RNF44,
VWCE, RP11-949J7.8, KCNC2, TMEM38A, CRTC1, RP5-988G15.1, AC105339.1, MAP2K7, RILPL1, GTF2IRD2P1, ANKRD55, EEF1A1P10, CTD-2299E8.1, SHC2, DENND6B, LURAP1, FAM221B, RPL31P49, FIGNL2, RPS2P4, PACS2, TGIF2, JMJD7-PLA2G4B, MBD6, PBOV1,
DLG4, NYAP2, TMSB4XP4, RP11-112J1.1, RPL12P32, ATG16L2, PHF12, RPL6P2, SLC22A11, PRORY, DNAJC4, TNFRSF17, BBC3, RPL9P18, AP1G2, FMO1, ZNF385A, RP11-809N15.3, DENND4B, HOXD9, NOP53, GOLGA6L7, RP11-64C12.3, ARID3B, CALM2P2,
PMCHL2, GLI3, SALL3, RP11-305B6.1, DAND5, GID4, MAU2, SELENON, CTD-2349B8.1, FCGRT, AC015688.3, AC255361.1, GIPC3, RD3, RPS11P7, DOCK6, FOXO6, RPL12P38, YWHAEP5, MTHFSD, MAS1, RP11-468E2.4, PHKG1, ABCC13, ZNF219,
EPAS1, RP11-277B15.1, CPLX1, RPL5P6, GRIK5, GPAA1P2, RPL7AP34, HDAC7, CASKIN2, GATA3, CLCN6, SALL4, CTD-2192J16.22, CLDN15, SIAH3, NRG4, NOXA1, GATA2, SH3BP2, NHERF2, RGS12, SAP25, CNGB1, ARMC12, CMTM8,
WDR90, AARD, ZNF496, CH17-60O17.11, IGHVII-44-2D, ADAMTS7, ASB16, DIP2A, RP11-146F11.2, BBS1, ANGEL1, COL18A1, TSC2, PIDD1, PLCD3, RPS4XP8, JAG2, RP11-52B19.10, HOXA3, DAB2IP, EEF1A1P4, HSPB1P1, INTS15, LENG8, VIM2P,
SLC5A10, RTP1, SHANK3, PMCHL1, CBFA2T2, ZNF276, TNK2, ATXN2L, HTR1D, EFCC1, LTB4R, ST3GAL2, RPS2P35, DOK3, COL9A3, OR13I1P, GDI2P1, SNX22, MECP2, DCP1A, RPS26P56, MSI1, AC093698.1, GOLGA6L1, PHC1,
BMS1P8, PLTP, ZCCHC14, SLC68A1, PCDH19, TIAM2, NUDT17, SPATA21, ZMIZ2, CALN1, YPEL3, RPL7P13, MTA1, CDH24, MYT1L, ALPP, CTD-2501B8.1, SPATA1, TPT1P2, SNN, RPSAP29, ZDHHC24, RAD9A, PIGFP1, TNRC6C,
RP11-315D16.2, ALX3, CPNE5, PPATP1, RPL7AP64, SLC7A10, GPR162, HNRNPA1P65, HMGN1P35, RSPH14, RP11-314A20.1, SLC47A1, DYRK1B, RP11-207F8.1, MTND5P21, EBF4, RP11-574M7.2, ZNF579, KMT2B, TEN1-CDK3, TOP3B, RP11-290P14.2, GARIN2, BAHCC1, UBA7,
HSFY1, PPP1R14D, DNAH3, RP11-11M20.2, ZNF253, RNFT1P2, FRG2B, RAET1E, RPL7P12, YY1P1, LTBP3, LCAT, RP11-183G22.1, RP11-694O4.1, GRIP2, OR7E59P, FAM131A, ANKDD1A, FRG2, BMF, ANKRD30BP2, CASTOR1, KCNJ11, RP3-499B10.3, KIAA1210
